Organism: Caenorhabditis elegans
Source: Alliance of Genome Resources curated wild-type expression

Genes expressed here (4):
- ddo-3 (D-aspartate oxidase 3): (adult Ce, in situ reporter) PMID:30387556
- sorb-1 (SH3 domain-containing protein;Sorbin and SH3 domain-containing protein 1 homolog): (Nematoda Life Stage, in situ reporter) PMID:28978740
- tni-1 (Troponin I 1): (Nematoda Life Stage, immunohistochemistry) PMID:20388732
- unc-27 (Troponin I 2): (Nematoda Life Stage, immunohistochemistry) PMID:20388732

Further genes annotated to more specific terms (1):
- lin-12 (lin-12/Notch intracellular domain)

Structure: anterior gonadal sheath cell
any of sheath cells of the anterior gonad arm.
Identifier: WBbt:0006871
Parent terms: is a gonadal sheath cell; part of anterior gonad arm
Child terms with annotated genes: anterior epithelial sheath cell of distal gonad arms (1); anterior epithelial sheath cell of proximal gonadal arms (1)
